Set: anterior cortical amygdaloid area
Species: Mus musculus
Database: Enrichr library Allen Brain Atlas
Set type: genes expressed above or below the brain average in a brain structure
Resource: http://www.brain-map.org/

Up-regulated or higher (301):
Aadat, Abca8b, Abcg2, Acot8, Acvr2a, Acy1, Adcy4, Adcy5, Adcy6, Adgre5, Adm, Afp, Agtr1a, Ahsg, Aldh18a1, Aldh6a1, Alkbh2, AMELY, Amigo3, Antxrl, Anxa10, Aup1, Aurkc, Axl, B3gat2,
Bcl9, Bcl9l, Bdh2, Bex3, Bik, Brd8, C16ORF93, C1ORF74, C4ORF17, C9ORF135, Ca13, Ca8, Camk2d, Capn9, Casz1, Cav1, Cbx5, Ccnb1, Ccrl2, Cd209a, Cd74, Cdc42ep5, Cdh16, Cdhr1, Cer1,
Cfb, Chchd6, Clca1, Cldn10, Cmpk1, Cmtm4, Cnga2, Col6a6, COMMD3-BMI1, Cops8, Cpsf3, Crim1, Crisp2, Crtap, Crtc2, Cspg4, Cyp2e1, CYP3A7, CYP4F22, Dhrs11, Dlg5, Dmbt1, Dmrtb1, Dmwd, Dynlrb2,
Elmo3, Emg1, Emp3, Entr1, Ercc6l, Erlin1, Ern2, Eya2, F2rl3, Fance, Fastkd3, Fastkd5, Fbxo8, Fgf2, Fjx1, Flrt3, Fndc7, Fut2, Gabrb1, Gcc2, Gdf5, Gin1, Glce, Glra3, Gmds,
Gnat2, Gnb1l, Gprc6a, Gps2, Grhl1, Grik1, Grin3a, Gtf2f2, Ppox, Hes5, HIST1H2BI, Hltf, Hmg20b, Hook3, Hsd17b2, Hsd3b1, Idnk, Igbp1, Ikzf1, Il17b, Il2rg, Irx1, Itgb8, Kcnf1, Elk3,
Kcnj16, Kcnv2, Kif23, Klk10, Klk12, Klk4, Kremen2, Krt1, Lancl2, Lime1, Lipg, Lmo7, LOC102288414, Lrrc69, Lypd1, Macc1, Mad2l1bp, Mafb, Mansc1, Map3k15, Marcksl1, Mcat, Mcoln2, Mdh1b, Mdp1,
Mef2b, Meig1, Meltf, Metap2, Mia2, Morn2, Mpdu1, Mphosph6, Mrgprx2, Mrpl1, Mrps18c, Mrrf, Msx2, Mucl3, Mybpc3, Mycbp, Myo1h, N4bp2l1, Nanp, Ndn, Ndufaf3, Nipbl, Nle1, Nme3, Nmt2,
Nt5dc2, Nup43, Or13g1, Or5a1, Otol1, Otulinl, P2ry12, Pah, Pak3, Paqr3, Pbld1, Pcdh11x, Pcdha4, Pck1, Pde6a, Pigm, Pkig, Plac1, Plxnc1, Pnck, Pnrc2, Poglut2, Polr2b, Pou2af1, Pou2af3,
Ppm1g, Ppm1m, Ppp1r7, Proc, Prph, Prr15l, Prss21, Pth1r, Ptpn6, Pxmp2, Pxn, Rab19, Rab27a, Rad51c, Rbks, Rbm39, Rcc1l, Reep5, Rhbdf2, Rnase12, Rnpepl1, Robo4, Rprm, Rtl3, Rubcnl,
Saa1, Scg2, Scgb3a2, Scn5a, Sdcbp2, Sec14l3, Sele, Sesn3, Sf3a1, Sfrp4, Shmt2, Sim1, Six1, Slc16a14, Slc22a12, Slc25a22, Slc25a35, Slc25a43, Slc2a10, Slc41a3, Slc43a1, Slc44a3, Slc44a4, Slc45a3, Slc52a2,
Slc67a1, Slc67a2, Lat2, Smpd4, Smyd3, Snip1, Snx22, Soat2, Spaca1, Sstr5, Stat5b, Stn1, Sycp2, Tacr1, Tceal9, Tcf23, Tek, Tekt3, Terf2ip, Tff3, Timm50, Tipin, Tmem120b, Tmem168, Tmem213,
Tmem218, Tmie, Tmlhe, Tnfaip3, Tnfaip6, Tns2, Tox3, Tpd52l1, Tram1l1, Trim25, Trim27, Trim28, Trip13, Tsga10ip, Ucp2, Ugp2, Usp24, Vdr, Vill, Wnt1, Wnt9a, Xrcc6, Yars2, Yod1, Zbtb7c,
ZNF483

Down-regulated or lower (300):
Abca1, Abcc2, Abhd14a, Acot13, Acss2, Actbl2, Adam9, Adamtsl3, Adck5, Adgrg1, Adipor2, Agbl2, Agl, Akr1b1, Mak, Amn, Angpt4, Ankrd24, Ankrd34b, Ano10, Antkmt, Anxa5, Anxa9, Arfgef2, Arhgef10,
Arhgef10l, Arid4b, Asl, Atp11a, Atp1b3, Atp5f1a, Atp6v1g2, Avpr2, Awat2, Bach2, Bphl, Brd9, Bsdc1, Btla, C14ORF93, C1galt1c1, C1ORF27, C9orf72, Cabyr, Cadps, Ccdc116, Cdr2l, Cecr2, Cgnl1, Chchd3,
Cib3, Cish, Ciz1, Ckap5, CLCA4, Cldn11, Cldn22, Clec1a, Clvs1, Cntnap2, Col27a1, Copa, Cops3, Cops5, Cox7b, Cpeb2, Cplx1, Cpne1, Cpne3, Cpvl, Crybb2, Crygs, Csf1, Cst8, CTSV,
CYP2F1, CYP4F2, Dcaf8, Dck, Dcn, Ddit3, Dhx35, Dmac2l, Dmap1, Dnajc11, Drc4, Dscam, Dscc1, Dusp10, Eci1, Eeig1, Eif4a2, Emb, Eogt, Ern1, Faf2, Fam185a, Fam53c, Fam78b, Fpgs,
Frmd4b, Gart, Gdf3, Gdpd3, Gfra3, Ggcx, Gins1, Gjb3, Glb1l3, Gnb3, Gp2, Gpc2, Gpm6a, Gpr139, Gramd2b, Grhl2, Gtf2b, Gtpbp8, Hadhb, Has2, Hdx, Hjv, Hmmr, Hopx, Hpf1,
Hspa13, Hspa8, Hspg2, Iah1, Iars2, Ik, Il15ra, Il6st, Ing1, ISY1-RAB43, Itgb1bp1, Iws1, Jam2, Kcnj10, KIAA0930, Kif13a, Kif5a, Kiss1r, Klhl9, Klk6, Krt34, Letm2, Llgl1, Lpar1, Lpar6,
Lrrtm2, Lypla1, Lyrm4, Map3k4, Mccc1, Mcm8, Mgmt, Mlph, Mrps11, Mtmr1, Mtss1, Mtus1, Mvd, Myo10, Nap1l3, Nap1l4, Nars1, Ndrg1, Drg1, Nfasc, Nfatc2, Nfatc3, Nmral1, Noc2l, Noxa1, Npc1,
Nr0b2, Nr2e3, Nrbp1, Nrip2, Ntn4, Nudcd1, Nup133, Nup54, Oat, Or10j5, OR13C8, Or1j1, Or2b11, Or4k5, Or52b4, Padi2, Paqr6, Paqr8, Pcdhb11, Pdcd1, Pdcl, Pdcl3, Pde3a, Pde7a, Pex13,
Phlpp1, Plce1, Pmel, Pnn, Pnpla6, Pold4, Pom121l2, Ppard, Ppp1r14a, Pramel13, Psat1, Psme3ip1, Pstk, Ptafr, Ptchd1, Ptprm, Pym1, Rabac1, Rad50, Rbm15b, Rbm3, Rdh14, Rgs5, Rgs9bp, Rinl,
Rnf128, Rpl7l1, Rpp25, Rrp1b, Rufy2, Rusc1, Ruvbl2, Scaper, Scnm1, Senp8, Sirt2, Slc16a1, Slc20a1, Slc25a39, Slc28a3, Slc30a4, Slc35b1, Slc5a12, Slc72a1, SLFN12L, Snx14, Snx19, Snx29, Sowahb, Sqstm1,
St8sia1, Stard5, Steap2, Stk25, Stxbp3, Suclg1, Syce1, Taldo1, Tbcd, Tcirg1, Tdrd1, Thy1, Tifa, Tlr1, Tm7sf3, Tmem126b, Tmem95, Tmt1a, TNFRSF10A, Tnrc6a, Tnxb, Tom1l2, TP63, Tpd52l2, Tpi1,
Tpx2, Tspan17, Tspan32, Tut1, Txndc17, Ube2d3, Ube3c, Ubxn8, Uqcr10, Vash2, Vegfb, Vezf1, Vhl, Wwp1, Zcchc17, Zdhhc9, Zfp1, Zfp182, Zfp260, Zfp36l2, Zmynd19, ZNF804B, Zranb1, Zswim5
